# hsa-miR-4470

Organism: Homo sapiens
Source: Harmonizome dataset TargetScan Predicted Conserved microRNA Targets
Set type: microRNA
Association: target gene-microRNA associations predicted using conserved miRNA seed sequences
Measurement: association by computational motif search

Genes (493):
SNX4, CEP83, UNC13C, UBAC2, TP63, ADGRL3, FOXF2, NAMPT, OTUD6B, SLC30A1, C5orf15, FBXW11, CCNY, TMEM67, TOPBP1, ADRA2C, MYO1C, CBFA2T3, SLC2A8, GATA3, CCDC178, AZIN1, KHDRBS2, ABL2, ATP9A,
AXIN2, PIK3AP1, RERE, SCN7A, PPP3CB, SREK1, WDR82, MAGI2, WDR37, UBE2D2, PHF21A, TACC1, CYB561, DIPK2B, KCNA1, LCA5, SERTAD4, CKAP2L, RCHY1, CHST14, ATP8A1, ADAMTS17, ST13, CCDC43, SRF,
TPD52L3, UQCRB, RIPOR2, CHRM5, CEP250, RAD54L, TRUB1, MECP2, VAMP1, SNX19, ABAT, UTP23, WASF2, TRPA1, CAMK2A, ABCE1, RPRD1B, CDC42, GNAI1, GNB1, NPAS4, MECOM, ADPRS, ZNF483, CLASP1,
VXN, FAM81A, MTUS1, KCNH8, KLHL28, CDHR3, STAG2, FAM78B, ERLIN2, ATP11B, UBE2W, PRTG, KLHL15, ALCAM, RAB22A, SLC6A15, ZMAT3, JPH3, MBNL1, APLN, CDC42SE2, FIGN, MED26, RABGEF1, EBF3,
SETD7, SEC22A, NFYB, CCDC125, HSDL1, EIF5B, SNX6, RGS16, ALDH5A1, LAPTM4A, AP3M1, DENND4C, BECN1, ZNF783, C1QL3, ARHGEF39, CHSY1, SH3KBP1, CNOT2, TCAP, CELF1, PDF, IGF1R, TBC1D20, RAP1GAP2,
SORBS2, PPP1R1B, FBXO27, KLF15, MPZL1, GDNF, GSK3A, RB1CC1, CITED2, NDST3, RTL9, CELF2, TAGLN3, ZNF609, FOXO1, KTN1, KDM4A, NAV3, GATAD2A, TRABD2B, DNM1L, USP13, ACBD4, PPARGC1B, H6PD,
RAB2A, PTPRG, PPM1E, VSNL1, PPM1D, MIER3, VGLL4, NCALD, LBR, TEX261, KBTBD8, LTN1, FBXW7, CAPN6, LPCAT2, ROCK1, PTER, WWC3, EVI5, ADGRG6, TCEA2, PNKD, DCAF12, AJAP1, FLRT3,
SLF2, TXLNB, BMPR1B, KCNN2, UNC119B, SLC7A1, PCYOX1, INSIG1, NRN1, CBL, IGF2BP1, LRP1B, LRRC7, BPNT2, BHLHE41, PRUNE2, RAPGEF2, CD2AP, PCNX1, PRRC1, RNF208, CELF6, SNX16, SCML4, CUL5,
REV3L, TRIM66, SLC35B4, MBNL2, PCMT1, RBM8A, ELL, OSBPL10, WIPI2, TSPOAP1, AKT3, LAMC1, EFHD2, CSNK1E, TP53INP1, INTS6, UQCR10, EPC2, MAK, PELI2, YWHAG, GAN, PDE5A, XPR1, SUPT16H,
PAPPA, RAB6B, AKAP13, GPC1, PCDH9, PPP1R13B, DOK1, KCMF1, EGR3, GPATCH8, ELL2, SCD5, SLC1A2, HYOU1, TOB1, EGLN1, CHMP2B, CD47, FAM117B, MIMS2, RMND5A, SORCS1, PDE7A, DNAJC21, RPS10-NUDT3,
THBS2, GNAI3, NUDT3, TIPRL, VAV2, NPTX1, MEGF10, PRKAA1, BRWD3, NUDT4, CNOT12, HDLBP, SLC4A1, MRPL42, SMARCAD1, RARG, FRS2, PPIL1, NAV2, FAM76B, SP3, EXTL3, EHMT1, ZNF423, MTURN,
CANX, RPRM, CACNB1, SEPTIN9, RNLS, CLASP2, KIAA1217, STX7, FOXO3, RETREG1, LRRC8C, TNRC6B, FOSL2, SOX2, MAPRE2, MAN1A1, VAMP3, DMXL1, TMEM150C, KLC1, UBE2R2, CNNM3, SHC4, CCDC25, EMB,
SLC5A3, SLITRK3, SLC16A2, XIAP, PCDH19, GJA3, PCGF3, DCUN1D4, QSER1, ARMC1, CTNND1, PPP1R13L, DUSP8, ADAMTS18, SLC30A7, MYO6, PPM1F, ANGPTL1, GK, MEAK7, YAF2, ZC3H4, PTAR1, DCAF7, CHMP1A,
NEUROG2, SLC44A2, BAZ2A, TRIQK, RIMKLA, SRSF6, NFE2L1, USP25, RAB11A, PAX6, IPO8, DIS3, TMEM115, ABHD2, TNS3, ETF1, TENT4B, CNTNAP2, NID1, KLF13, FAM78A, CREBRF, DIP2B, NKTR, NBEA,
HOMEZ, TOX3, TSPAN9, EIF1AX, SLCO3A1, RALBP1, RRP15, NOVA1, GPR173, USP27X, CUX2, HMGCLL1, PYGO2, MYO1D, CACNB4, CADM2, MID1, RAPH1, PTPRD, RBM12, HIPK2, DERL1, B4GALT5, WBP1L, TEAD1,
TFCP2, TMEM242, ABTB3, PCYT1B, ALKBH5, ZSCAN2, MRTFB, CCND2, ACVR2B, NRCAM, ERBB4, SRSF7, FBXW2, CIC, TP53INP2, ZBTB43, ELMO1, STAT5B, TMEM201, CAPN5, RAB5B, KDM7A, RAB3B, RPS6KA3, RAPGEF5,
RNF125, RAB15, DPYSL3, PHF13, PI4K2A, ATP2A2, TFDP2, SKAP2, NRK, CTIF, CDC42BPA, TPM3, NFASC, PALM2AKAP2, SPTBN1, ZDHHC3, ADCY2, SANBR, GJC1, NLGN4X, WNK3, NRARP, TMEM215, N4BP1, FAM120C,
PPP1R14C, FNDC3B, BACH2, MAPK14, SPRY4, TLK2, RTF1, PPP1R3B, MLLT1, PARM1, XPO4, SLC39A9, FBXL20, UBFD1, EBF1, ZBTB8A, MED12L, FECH, RETREG2, ENC1, ZNF24, GPD1, CRKL, MEF2D, ZNHIT6,
SMAD4, ARHGEF12, SRGAP1, STRN, CAMTA1, NF1, NPNT, BNC2, MCFD2, CTDSPL, GPR85, NFAT5, HIF1AN, NRP1, NUAK1, CALN1, SLITRK4, ZMIZ2, MLEC, ADCY1, SSH1, PRR14L, KIAA0930, CLCN5, FOXN3,
LMTK2, TRPS1, LGI2, UNKL, ONECUT2, INKA2, TANC2, PGAP1, SRRM4, GTPBP1, SLC7A14, SPATS2L, SHROOM4, ACVR1C, NSD1, AAK1, FAM167A, GIGYF2

Link: http://www.targetscan.org/cgi-bin/targetscan/vert_70/targetscan.cgi?mirg=hsa-miR-4470
